Phenotype: constitutive protein kinase activity
Species: Schizosaccharomyces pombe
Database: PomBase single-locus phenotype annotations
Description: A regulation phenotype in which the basal activity of a protein kinase is increased relative to normal. Basal protein kinase activity is the activity observed in the absence of a regulator. Abnormally elevated basal activity may or may not reach the levels observed in the normal activated state.
Identifier: FYPO:0002828
Synonyms: constitutive protein kinase activity during vegetative growth
Parent terms: is a constitutive catalytic activity

Genes whose perturbation gives this phenotype (1):
- rho1 (Rho family GTPase Rho1): rho1-596 (amino_acid_mutation, Not assayed or wild type, Enzyme assay data) PMID:23934882
